Organism: Mus musculus
Source: DoRothEA
Confidence scale: A (highest, curated) to E (lowest, predicted from motifs or co-expression)

Confidence A, negative mode of regulation (1):
Ccnd1

Confidence A, positive mode of regulation (164):
Slc16a4, Igfbp1, Bnip3l, Pgk1, Pfkp, Ceacam10, Rora, Gck, Nampt, Kdm4b, Mmp14, Tert, Mcl1, Klk1, Adora2b, Tlr4, Vegfd, E2f3, Muc5ac, Pfkl, Ntn1, Epo, Poli, Ddit4, Agt,
Nppb, Fam162a, Ednrb, Bnip3, Klk1b27, Cxcl12, Nt5e, Errfi1, Nos2, Ccn2, Cd36, Met, Stc2, Hmox1, Klk1b3, Aph1a, Klk1b8, Eno1b, Plaur, Tff3, Abcg3, Gfpt1, Cited2, Lgals1, Tlr2,
Abcb1a, Pmaip1, Ilk, Kdm3a, Klk1b4, Lox, Eng, Grin1, Abcb1b, Vegfb, Pla2g4a, Trp53, Egln3, Ptgs2, Cdkn1a, Fech, Gys1, Hk2, Hspa1a, Aldoart1, Ceacam1, Tfrc, Egln1, Adm, Klk1b24,
Pkm, Ercc6, Bhlhe41, Furin, Klk1b16, Tgfb3, Aldoa, Flt1, Ca9, Twist1, Gpx3, Pfkfb4, Hey1, Nr3c1, Klk1b22, Tubb3, Pfkfb3, Timp1, Gbe1, Eno1, Foxm1, Itgb2, Birc5, Cp, Fgf2,
Klk1b21, Aldoart2, Nr4a3, Muc1, Ntrk1, Cxcr4, Rnf7, Hk1, Il20, Bax, Fhl1, Lep, Adam17, Ppp1r3c, Il1b, Nos3, Zfp217, Hmgcr, Ppp1r10, Abca1, Hsp90b1, Bhlhe40, Itgb1, Klk1b1, Slc2a1,
Cox4i1, Cygb, Aqp1, Vegfa, Id2, Hspa1b, Adipoq, Alas2, Pdk3, Kitl, Aurka, Ccl2, Klk1b26, Ppp5c, Pgam1, Cox4i2, Sphk1, Apln, Edn1, Socs1, Trf, Klk1b11, Ldha, Ets1, Klk1b9,
Angpt2, Ppia, Tlr6, Klk1b5, Slc11a1, Nr4a1, Ankrd37, Eno2, Ceacam2, Serpine1, Bcl2l1, Cdh13, Cdkn1b, Mif

Transcription factor: Hif1a (hypoxia inducible factor 1, alpha subunit)
